regulation of cytoplasmic translation
Candida albicans SC5314, Gene Ontology annotations

Any process that modulates the frequency, rate or extent of cytoplasmic translation.

Identifier: GO:2000765
Parent terms: is a regulation of translation
Regulates: regulates cytoplasmic translation
Child terms with annotated genes: regulation of cytoplasmic translational initiation (5); regulation of cytoplasmic translation in response to stress (4); positive regulation of cytoplasmic translation (2)
Aspect: biological process
Evidence codes: IEA electronic annotation

Genes annotated directly (1):
- ASC1 (40S ribosomal protein RACK1): acts upstream of or within, IEA

Further genes annotated to more specific terms (7):
- DED1 (DEAD-box ATP-dependent RNA helicase)
- GCN1 (Gcn1p)
- GCN2 (serine/threonine-protein kinase)
- GIS2 (mRNA-binding translational activator)
- HOG1 (mitogen-activated protein kinase)
- RMS1 (ribosomal lysine N-methyltransferase)
- TOR1 (phosphatidylinositol kinase-related protein kinase)
